TBX10 (T-box transcription factor 10)
Homo sapiens, ChEA3, ARCHS4 co-expression library

Content: the 300 genes whose expression follows the factor's most closely across public RNA-seq samples

Co-expressed genes (300):
GUCA2A BTNL3 GUCA2B MOGAT2 TMIGD1 ZG16 MYO1A CDHR2 CLRN3 CDHR5 PHGR1 AMN EPS8L3 MISP APOBEC1 NHERF4 PRR15L PRAP1 MEP1A TRIM15 GPA33 BTNL8 ENTPD8 KRT20 LGALS4
FABP2 ALDOB SLC6A19 CDX1 BAIAP2L2 CPO TMEM253 PPP1R14D XPNPEP2 SLC39A5 CLCA1 SLC5A1 CHP2 FABP6 CES2 MUC13 SLC13A2 ACE2 ACY3 SLC10A2 DPEP1 MEP1B FABP1 GUCY2C FAM3D
TSPAN8 TM6SF2 SLC7A9 NAALADL1 CDH17 HSD11B2 ISX SDCBP2 SI ANPEP ENPEP PLS1 TM4SF20 DHRS11 VIL1 SPINK4 PYY GBA3 CDC42EP5 TUBAL3 CYP4F12 TFF3 DGAT1 HNF4G DEFA6
RBP2 MTTP ACE PTPRH SLC23A1 PLA2G2A TMEM54 CREB3L3 KHK SELENOP HHLA2 LYPD8 NR1I2 ADGRG7 REG4 SLC15A1 TMEM238L DEFA5 CLDN7 SLC26A3 ST6GALNAC1 HNF4A ERICH4 SLC5A9 HEPH
ITLN2 GNA11 FUT3 DQX1 MUC17 IHH B3GNT3 AOC1 MUC3A TMEM82 PLCB3 ADAMDEC1 SEMA4G NXPE4 PCK2 CLDN3 USH1C ACSL5 SULT1A2 CLDN15 TRIM31 CCL15-CCL14 URAD PRR15 TMEM45B
FXYD3 MS4A12 LRRC66 CDX2 ARHGEF16 ANO9 MGAM GCNT3 CA7 LRRC19 NLRP6 MYO15B TST EPCAM AKR7A3 CAPN5 SLC39A4 INSL5 MYH14 CEACAM1 MTMR11 MAOA ST14 TJP3 EPS8L2
CLCA4 SLC51B SLC44A4 MALL TPRN SLC5A12 PRSS8 ENTPD5 TDP2 PLEKHG6 IL22RA1 CYP4F2 RAB17 HKDC1 MUC2 CBLC APOA4 MGAT4B TKFC ESRRA GMDS MPST MYO1D PLB1 SMIM22
CEACAM5 LRRC31 CALML4 CAPN9 FOXA3 SACK1E CYP2C18 PBLD CYP2J2 SLC17A4 B3GALT5 MYO7B SLC28A1 ERBB3 MALRD1 CCL25 ACADS GGT6 REG3A MMP15 ENPP7 REEP6 OTOP2 ELMO3 KCNJ13
CGN IGHA2 GPR160 CLDN23 NXPE1 LGALS2 VIPR1 VSIG2 STAP2 VILL GPT SMIM24 C3orf85 CA4 ACY1 ALPI SLC9A3 POF1B TINAG GATA5 UGT2B17 SELENBP1 VDR FAM3B SOWAHA
SLC6A8 RAPGEFL1 IL17RE SLC67A1 NBL1 PCK1 MICALL2 SMPD3 GPX2 NR1H4 CMBL IGHA1 FCGBP C1QTNF12 GSTA1 CES3 TMEM37 ADTRP TEP1 EPB41L4B AGPAT2 TMPRSS2 PIGR MS4A10 LLGL2
MYO5B MST1R ESPN TREH CEACAM7 ITLN1 ZBTB7B SERINC2 SULT1A4 SPINT1 ATP1A1 SCNN1B ACSS2 ATP8B1 MTCO2P29 PHETA1 SLC13A1 ABCG2 RBBP8NL KCNK5 GRM8 HSD17B11 ACOX1 GDPD3 GIPC2
SLC34A3 HDHD3 REP15 KLF5 TMC4 RETSAT AQP8 AGR2 CANT1 KIAA2013 GJB1 DPP4 BICDL2 PPP1R16A CUBN SEMA3B TSPAN1 ANKS4B CAMSAP3 NHSL3 OLFM4 CIDEB DDC SLC1A1 DMBT1
